Organism: Homo sapiens
Source: Harmonizome dataset DisGeNET Gene-Disease Associations
Set type: disease
Association: gene-disease associations curated from genetic association studies
Measurement: genetic association by data aggregation from genome-wide association and other genetic association studies

Genes (49):
ACE APOB ATG16L1 CCR2 CD36 CLDN11 CRP CSF3 CXCL8 CXCR1 DEFB4A DEFB4B DUSP3 FCGR2B FGF22 FN1 FOXO1 GFAP HIF1A HLA-DRB1 HLA-DRB5 IFNB1 IFNG IL10 IL17A
IL1A IL1B IL1RN IL4 IL6 MDK MPEG1 NGF NLRP3 NOD2 PDE4B PLA2G1B PSME3 RENBP SALL1 SETD2 SLC9A6 SMUG1 STAT1 TLR2 TMEM59 TNF TNFRSF1A ZC3H12A

Gene list: Staphylococcus Aureus Infection
Staphylococcus aureus infection is a bacterial disease caused by infection from the Staphylococcus aureus bacteria. (Experimental Factor Ontology, EFO_0005681)
Link: https://www.disgenet.org/browser/0/1/0/C1318973
